Phenotype: increased RNA level during cellular response to zinc ion
Species: Schizosaccharomyces pombe
Database: PomBase single-locus phenotype annotations
Description: A cell phenotype observed in the vegetative growth phase of the life cycle in which the amount of RNA measured in a cell during a cellular response to zinc ion is higher than normal. Total RNA or a specific RNA may be affected.
Identifier: FYPO:0005291
Synonyms: increased RNA level during cellular response to zinc; increased RNA level during cellular response to zinc ion during vegetative growth; increased transcript level during cellular response to zinc ion
Parent terms: is a increased RNA level during vegetative growth
Child terms with annotated genes: increased RNA level during stress response to zinc ion (1)

Genes whose perturbation gives this phenotype (3):
- loz1 (zf-C2H2 type transcription factor): loz1-23 (amino_acid_mutation, Null, transcript expression level) PMID:24831008
- caf1 (CCR4-NOT core DEDD family RNase subunit Caf1): caf1delta (deletion, transcript expression level) PMID:39761853
- ccr4 (CCR4-Not complex subunit Ccr4): ccr4delta (deletion, transcript expression level) PMID:39761853
